Organism: Homo sapiens
Source: Enrichr library Rummagene signatures
Set type: gene sets mined from supplementary tables of open-access papers
Resource: https://rummagene.com/

Labelled up (317):
ITPRIP, DYNLT3, CRELD1, TPM3, GRK3, SYPL1, INSIG1, JAZF1, EIF2S2, SLC25A40, KAT2B, XPR1, HDAC3, SPRR2E, CMTR2, KLK6, SLC67A1, VAMP3, NDEL1, RFC5, OBSL1, FBXO32, TPCN2, NFYA, ASAP2,
SLC9A8, CXCL1, MLX, LY96, NRAS, GPR137B, MAGEA3, HMGCS1, MGAT2, ARHGEF17, PANK3, CPOX, CCSAP, MIPEP, FLNA, TBCEL, SLC7A8, OXSR1, ABCB6, ADCY9, GPD2, FBXO28, LAMP2, MCMBP, IFT54,
NQO2, MTMR2, TXNDC5, SPRR2F, NUP133, TGFBR1, EIF5A2, DDX1, ARHGEF26, GNB1, SLC25A24, NDUFA5, METAP2, UCN2, BMP2K, CASTOR1, STING1, GNB4, SPRR2G, PLS3, SLC35F5, IL17RD, BRWD1, MOB1B, RUNX1,
NT5E, MAGEA8, BAIAP2, MEX3C, DEXI, CDC50A, ARL4C, TMEM245, BTBD7, PFKFB4, CHERP, TRAPPC10, SYNC, CDK6, ETNK1, TMEM177, PAG1, FMR1, MAGEA11, CXCL3, MYO1D, MOB3B, GALNT2, IVNS1ABP, IER3,
RAP1GDS1, ID3, ST6GALNAC1, ACTR3B, PSMD3, MRPS27, SMIM13, GHDC, PCTP, SLC19A2, STX3, IP6K2, NIPA1, AMMECR1L, CHD9, TMEM64, ALG5, SLC6A8, GMIP, NAPEPLD, FHOD3, PPP1R2B, TDG, RHNO1, PDHB,
HIVEP2, ID2, NUP98, OPN3, RHPN2P1, SLC25A13, INF2, GPR137, CDC42SE2, SPOP, SMARCD3, MIGA1, IL13RA1, PIP4K2A, REEP5, SENP3, NAA60, RHOQ, RBMS1, ONECUT2, ERP29, TMEM134, UQCRB, GNPTAB, GPR19,
BRME1, B4GALT5, QSOX2, IPPK, NSD2, SLC7A11, MAGEA6, CNOT6, ARHGAP4, VMA22, HMBOX1, GATAD2A, BLOC1S6, NDST2, RASD1, TEX19, BLMH, PANX2, SPTSSA, PHTF2, SPRR2D, TENT5A, PHC3, CDCA7, FZD6,
GSKIP, UBE2J1, HYCC2, SLC4A7, GOLT1B, NLN, STAT6, MAGEA9, MAP3K2, PDHX, GALNT3, TMEM167A, CCNJ, RCOR1, SIPA1L2, CMTM4, KMT5A, PIK3R2, MAFG, CHST13, ARL6IP1, ABCC5, PDS5B, NREP, RHPN2,
ATP6V1C1, PPP1R2, MPI, WDFY1, ZWINT, UHMK1, CORO1C, SF3B5, PXN, NCALD, CUL4A, WRAP53, CXCL2, RIDA, ATP6V0A4, NUMBL, ATP5MC3, MRPL17, NONO, PLSCR4, MT2A, RAB11FIP1, TFF3, IPO7, ARFGEF1,
METTL16, PPP6C, SNX4, RAB11FIP3, DENND6A, SPIN1, MAGEA4, TRIM11, ZDHHC13, DNAH11, MT1X, CALML4, TSPAN33, POGLUT2, OLIG1, NUAK1, BCL7A, CADM1, HSDL1, LRRN4CL, HSPB8, IL6R, SRXN1, CASP7, FAM78A,
CCNA2, KLF9, RBBP4, SPRR2B, NFKBIZ, IFFO2, RNF38, SAR1A, TMEM63A, HS3ST1, GCSH, MBD2, RCHY1, MINPP1, MICALL2, RHOB, DPH3P1, AHNAK, ANO6, TSPAN6, RPIA, ASB13, SMAD7, TEX30, CCSER2,
PPP1R2P1, PPCS, S100B, FAM234B, TAF12, PRKCE, KIF23, YAP1, DNAAF9, PPIP5K2, PI15, HNRNPK, VGF, MYLK, MAGEA10, ECHDC1, TRPM1, ABLIM3, MAD2L1, R3HDM2, REV3L, COPS2, BTG1, NCOA7, GNG10,
ASPNAT, AP1G1, P2RX7, CD44, CORO2A, SPRR2A, RPL27A, DPH3, TBC1D1, CILK1, COMMD2, DNAL4, WDR81, NFKBIA, ACSF2, MAGEA9B, RHBDL1

Set: PMC8184796-41418 2020 710 MOESM2 ESM.xlsx-Feuil1-Supplemental Table 1 List Of The 331 Genes Regulated By FBXO32 Silencing 216 Down-Regulated 115 Up-Regulated
Study: PMC8184796
